Organism: Danio rerio
Source: FishEnrichr library Phenotype GeneRIF
Set type: genes linked to the term through PubMed papers that mention both

Genes (11):
hnf1ba, foxc1a, wt1a, rbpja, nphs1, brca2, cxadr, kirrel2, crb2b, osr1, slc43a1a

Gene set: glomerular visceral epithelial cell differentiation
